Set: transcription coactivator activity
Species: Homo sapiens
Database: Harmonizome dataset GO Molecular Function Annotations 2015
Description: Interacting selectively and non-covalently with a activating transcription factor and also with the basal transcription machinery in order to increase the frequency, rate or extent of transcription. Cofactors generally do not bind the template nucleic acid, but rather mediate protein-protein interactions between activating transcription factors and the basal transcription machinery. (Gene Ontology, GO_0003713)
Link: http://amigo.geneontology.org/amigo/term/GO:0003713
Set type: molecular function

Genes (284):
ARID5B, DDX5, RIPK3, NEUROD1, SRCAP, NFATC4, SUPT7L, TAF1, MED24, ISL1, KDM5A, TRERF1, JUN, MAK, SMARCD1, TRIM32, TFAP4, MCIDAS, POU1F1, HCFC2, MED30, TAF9, WWOX, RBPMS, RB1,
PDLIM1, LPIN1, NPM1, KMT2E, TAF5L, TRIP11, GRIP1, MTDH, SMARCD3, PPARD, PIAS1, TCERG1, CDK7, MED13, NRIP1, MED23, TAF10, TCF3, MRTFA, ZFPM2, APEX1, NFE2L3, CD3D, MTF1, SOX10,
SMARCD2, KAT2A, FHL5, HSF2, DCC, PPARGC1B, MED26, PCBD1, SOX12, RAP2C, UBE2L3, HELZ2, NR2F1, PRKCB, ECD, ARL2BP, FHL2, BIRC2, PHF2, ARID1A, GTF2A2, MED17, ACTN4, IL31RA, SMARCC1,
USP21, NEUROG3, CBFB, KAT5, SMARCB1, MAX, GMEB2, TRIP4, PIAS2, MED27, ENY2, MYCBP, MED4, ATF6, HIPK2, PSMC3, HTATIP2, PSMD9, TDRD3, DYRK1B, MMS19, ESRRB, SOX4, HMGA1, NR1H4,
NFKBIB, PSMC3IP, PARK7, MYOCD, RNF20, PRMT2, ARNT, ATXN7L3, GABPA, NCOA3, PRPF6, CEBPA, VGLL1, ACTN1, RFXAP, CIITA, CITED1, WBP2, DTX1, RNF4, THRAP3, YAF2, WNT3A, TBPL1, KAT6A,
TRRAP, ATF2, MED14, POU3F1, CCAR1, ZMIZ2, TADA3, ZCCHC12, MYSM1, NR1I3, HINFP, COPS5, NCOA2, YY1, MED7, ACTL6B, ABRA, SCAND1, PKN1, SP4, FUS, ANKAR, NCOA4, MAML3, CCNE1,
JUNB, MTA1, USP22, CCDC62, PPARGC1A, MAGED1, JADE1, GTF2A1L, PITX2, PRRX1, PPARG, TBX20, MED6, JMY, CTBP2, JUND, JUP, NFYC, WDR77, TRIM28, NR1H3, ASXL1, NFKB2, ZFX, SLC30A9,
BRCA1, TGFB1I1, RXRA, NKX2-2, ANKRD1, KLF7, MED21, BRDT, TAF7, GATA3, SRA1, BCL9L, PPRC1, LPIN3, MEF2A, VGLL2, EDF1, SMARCE1, SUPT3H, UTF1, WWTR1, SOX17, NCOA7, HAND2, ARID1B,
MRTFB, AIP, GLMP, ZEB1, TCF20, GTF2A1, DDX17, RXRB, KDM1A, NCOA1, HAND1, HCFC1, SMARCC2, BRD7, GATA4, ACTL6A, NR2C2, SS18, RNF14, E4F1, TAF11, NR5A1, SP100, CREBBP, SETD3,
BCL10, SIX3, PER2, POU3F2, SOX11, ACTN2, CTNNB1, FGF2, USP16, RARA, GMEB1, TFEC, CARM1, MAML2, SUB1, TFAP2A, WWC1, RAN, ELF3, NFE2, ZSCAN1, MYOD1, TAF4, TAF6L, PUS1,
LPIN2, CITED2, SAP130, SMARCA4, TFDP1, ABT1, MED16, TAF7L, CALCOCO1, EP300, ING4, SMARCA2, MAML1, NPAT, TFAP2B, MNT, NR1I2, MED12, NCOA6, POU2AF1, MED1, CITED4, SNW1, TADA1, TRIM24,
KAT2B, GTF2F1, SERTAD2, YAP1, PQBP1, DCAF6, ESR2, PRDM16, UBE3A
